# specification of posterior mesonephric tubule identity

Organism: Canis lupus familiaris
Source: Gene Ontology annotations
Aspect: biological process
Evidence codes: IEA electronic annotation

The process in which the tubules of the posterior mesonephros acquire their identity.

Genes annotated directly (1):
- OSR1 (odd-skipped related transcription factor 1): involved in, IEA

Identifier: GO:0072169
Parent terms: is a specification of mesonephric tubule identity; part of posterior mesonephric tubule development
